# limb morphogenesis

Organism: Mus musculus
Source: miEAA, miRPathDB GO Biological process mature

microRNAs (9):
- mmu-miR-135a-5p
- mmu-miR-135b-5p
- mmu-miR-23a-3p
- mmu-miR-23b-3p
- mmu-miR-449b
- mmu-miR-449c-5p
- mmu-miR-511-5p
- mmu-miR-532-5p
- mmu-miR-582-5p
